RP11-473I1.10
Homo sapiens, miEAA, NPInter mature

microRNAs (56):
- hsa-miR-6835-3p
- hsa-miR-379-3p
- hsa-miR-3529-5p
- hsa-miR-328-3p
- hsa-miR-4458
- hsa-miR-6893-3p
- hsa-miR-365a-3p
- hsa-miR-199b-5p
- hsa-miR-141-3p
- hsa-miR-374b-3p
- hsa-miR-140-3p
- hsa-miR-18a-3p
- hsa-miR-452-3p
- hsa-miR-103a-2-5p
- hsa-miR-374a-3p
- hsa-miR-423-5p
- hsa-miR-330-3p
- hsa-miR-18b-5p
- hsa-miR-370-3p
- hsa-miR-200a-5p
- hsa-miR-155-3p
- hsa-miR-224-5p
- hsa-miR-374c-5p
- hsa-miR-503-3p
- hsa-miR-655-3p
- hsa-miR-299-3p
- hsa-miR-340-5p
- hsa-miR-195-3p
- hsa-miR-4500
- hsa-miR-488-3p
- hsa-miR-3184-3p
- hsa-miR-30b-3p
- hsa-miR-376c-3p
- hsa-miR-196b-3p
- hsa-miR-7-2-3p
- hsa-miR-106a-3p
- hsa-miR-377-3p
- hsa-miR-497-3p
- hsa-miR-301a-3p
- hsa-miR-665
- hsa-miR-542-3p
- hsa-miR-3167
- hsa-miR-485-3p
- hsa-miR-301b-3p
- hsa-miR-4735-5p
- hsa-miR-200c-3p
- hsa-miR-15b-5p
- hsa-miR-30d-3p
- hsa-miR-877-3p
- hsa-miR-365b-3p
- hsa-miR-493-5p
- hsa-miR-30e-3p
- hsa-miR-199a-5p
- hsa-miR-424-5p
- hsa-miR-16-1-3p
- hsa-miR-375-3p
